Organism: Xenopus laevis
Source: Gene Ontology annotations
Aspect: molecular function
Evidence codes: IEA electronic annotation

Genes annotated directly (3):
- vkorc1.S (vitamin K epoxide reductase complex, subunit 1 S homeolog): enables, IEA
- vkorc1l1.L (vitamin K epoxide reductase complex subunit 1 like 1 L homeolog): enables, IEA
- vkorc1l1.S (vitamin K epoxide reductase complex subunit 1 like 1 S homeolog): enables, IEA

GO term: vitamin-K-epoxide reductase (warfarin-sensitive) activity
Catalysis of the reaction: phylloquinol + a protein with a disulfide bond = phylloquinone + a protein with reduced L-cysteine residues.
Identifier: GO:0047057
Parent terms: is a oxidoreductase activity, acting on CH or CH2 groups, disulfide as acceptor
